establishment of chromosome localization (GO:0051303)
Drosophila melanogaster, FlyEnrichr library GO Biological Process GeneRIF Predicted zscore

Set type: genes predicted for the term from their co-expression with genes already linked to it

Genes (16):
- nito (spenito)
- Ran (Ran)
- polo (polo)
- dup (double parked)
- Chro (Chromator)
- rig (rigor mortis)
- Mgtor (Megator)
- Top2 (Topoisomerase 2)
- Nup358 (Nucleoporin 358kD)
- Cap-D2 (CAP-D2 condensin subunit)
- CoRest (CoRest)
- BubR1 (Bub1-related kinase)
- mu2 (mutator 2)
- Nup154 (Nucleoporin 154kD)
- Rox8 (Rox8)
- polybromo (polybromo)
